Organism: Homo sapiens
Source: Harmonizome dataset PFOCR Pathway Figure Associations 2024
Set type: pathway
Association: protein-pathway associations extracted from figures in published literature
Measurement: association by literature curation

Genes (24):
- TP63 (tumor protein p63)
- MUC5B (mucin 5B, oligomeric mucus/gel-forming)
- KRT5 (keratin 5)
- SCGB1A1 (secretoglobin family 1A member 1)
- TP73 (tumor protein p73)
- KRT23 (keratin 23)
- NGF (nerve growth factor)
- RFX3 (regulatory factor X3)
- CDC20B (cell division cycle 20B)
- SCGB3A2 (secretoglobin family 3A member 2)
- KRT6C (keratin 6C)
- RFX2 (regulatory factor X2)
- FOXN4 (forkhead box N4)
- SPDEF (SAM pointed domain containing ETS transcription factor)
- MUC5AC (mucin 5AC, oligomeric mucus/gel-forming)
- KRT16 (keratin 16)
- KRT13 (keratin 13)
- CCNO (cyclin O)
- CFTR (CF transmembrane conductance regulator)
- KRT4 (keratin 4)
- DEUP1 (deuterosome assembly protein 1)
- KRT15 (keratin 15)
- MYB (MYB proto-oncogene, transcription factor)
- KRT14 (keratin 14)

Set: PMC10573127__F1
Airway epithelial differentiation pathways (Pathway Figure Optical Character Recognition, )
Study: PMC10573127
Link: https://pfocr.wikipathways.org/figures/PMC10573127__F1.html
